# SEPT2

Organism: Homo sapiens
Source: Enrichr library BioPlex 2017
Set type: proteins that physically interact with the named protein or belong to its complex
Resource: http://bioplex.hms.harvard.edu/

Genes (16):
- SEPTIN5 (septin 5)
- SFTA2 (surfactant associated 2)
- RGS3 (regulator of G protein signaling 3)
- SEPTIN10 (septin 10)
- SEPTIN3 (septin 3)
- SEPTIN8 (septin 8)
- SEPTIN12 (septin 12)
- MRPL12 (mitochondrial ribosomal protein L12)
- CDC42EP4 (CDC42 effector protein 4)
- SEPTIN7 (septin 7)
- TPM2 (tropomyosin 2)
- SEPTIN6 (septin 6)
- SEPTIN9 (septin 9)
- SEPTIN11 (septin 11)
- SEPTIN1 (septin 1)
- SEPTIN4 (septin 4)
